Disease: Chronic venous insufficiency
Species: Homo sapiens
Database: DisGeNET, all sources
UMLS: C1306557
Class: Disease or Syndrome

Score 0.1 to 0.3 (3):
- EFEMP1 (EGF-like fibulin extracellular matrix protein 1)
- SKAP2 (src kinase associated phosphoprotein 2)
- KCNH8 (potassium voltage-gated channel subfamily H member 8)

Score below 0.1, mostly text-mined (22):
- TGFB1 (transforming growth factor beta 1)
- ICAM1 (intercellular adhesion molecule 1)
- ITGAL (integrin subunit alpha L)
- ITGB2 (integrin subunit beta 2)
- VCAM1 (vascular cell adhesion molecule 1)
- COL1A2 (collagen type I alpha 2 chain)
- ENG (endoglin)
- MMP1 (matrix metallopeptidase 1)
- MMP2 (matrix metallopeptidase 2)
- MMP9 (matrix metallopeptidase 9)
- MMP12 (matrix metallopeptidase 12)
- PIK3CA (phosphatidylinositol-4,5-bisphosphate 3-kinase catalytic subunit alpha)
- PIK3CB (phosphatidylinositol-4,5-bisphosphate 3-kinase catalytic subunit beta)
- PIK3CD (phosphatidylinositol-4,5-bisphosphate 3-kinase catalytic subunit delta)
- PIK3CG (phosphatidylinositol-4,5-bisphosphate 3-kinase catalytic subunit gamma)
- MAPK3 (mitogen-activated protein kinase 3)
- TIMP2 (TIMP metallopeptidase inhibitor 2)
- CLDN5 (claudin 5)
- VEGFA (vascular endothelial growth factor A)
- CLDN1 (claudin 1)
- SGSM3 (small G protein signaling modulator 3)
- BLOC1S2 (biogenesis of lysosomal organelles complex 1 subunit 2)
